Gene set: PRKACA
Organism: Homo sapiens
Source: Harmonizome dataset MSigDB Cancer Gene Co-expression Modules
Set type: co-expressed gene
Association: gene-gene associations by co-expression of genes across collections of microarray samples
Measurement: gene expression by microarray or RNA-seq
protein kinase, cAMP-dependent, catalytic, alpha. This gene encodes one of the catalytic subunits of protein kinase A, which exists as a tetrameric holoenzyme with two regulatory subunits and two catalytic subunits, in its inactive form. cAMP causes the dissociation of the inactive holoenzyme into a dimer of regulatory subunits bound to four cAMP and two free monomeric catalytic subunits. Four different regulatory subunits and three catalytic subunits have been identified in humans. cAMP-dependent phosphorylation of proteins by protein kinase A is important to many cellular processes, including differentiation, proliferation, and apoptosis. Constitutive activation of this gene caused either by somatic mutations, or genomic duplications of regions that include this gene, have been associated with hyperplasias and adenomas of the adrenal cortex and are linked to corticotropin-independent Cushing's syndrome. Alternative splicing results in multiple transcript variants encoding different isoforms. Tissue-specific isoforms that differ at the N-terminus have been described, and these isoforms may differ in the post-translational modifications that occur at the N-terminus of some isoforms. [provided by RefSeq, Jan 2015] (NCBI Entrez Gene Database, 5566)
Link: http://www.broadinstitute.org/gsea/msigdb/cards/MORF_PRKACA

Genes (111):
MC5R, LTBP4, JAG1, GSK3B, SLC16A5, HOXD4, KLHL18, CYP11A1, GH1, ATP8B1, CASP10, CYP2E1, PRKACA, SCAPER, CCKAR, C1orf216, PCGF1, KAT8, IRS2, IRF2, AQP7, ZBTB22, TBC1D22A, LY9, PAXIP1,
SLC18A1, NR2C1, NRTN, JRK, WT1, TBX5, SLC22A6, SLC25A11, PVR, FNTB, SP140, CELA2B, PIGR, HSD17B3, COX6A2, SLC4A3, SULT2B1, WBP4, ENTREP1, BCL2, IKBKE, EPHB2, MSX1, CAMK2G, POU6F1,
GJB5, GPLD1, CNKSR1, TMPRSS6, NF1, FUT6, HOXA11, SLC6A11, TMEM11, HTR7, CD6, ABO, CDR2L, PLEKHB1, KRT33A, MAPT, OPLAH, ZNF500, HMOX2, ABCB9, TMEM94, PGM3, GNPAT, PAX9, SMPDL3B,
NXPE3, ZNF592, CYP2A6, GLE1, ATP6V0A2, ESR1, PIK3CB, RPS6KB2, ATP6V1B1, MSH3, POLR3D, FIG4, MYO9B, SMYD5, PIGF, CFH, TNFRSF25, GRIK5, BNIP1, ERC1, IL13, DPT, MFN1, AQP5, PIGB,
STK17A, ARL3, SLC13A2, TFDP2, BRCA1, NFIC, SLC2A1, CLOCK, EXTL3, ABCC8, IFT27
